Organism: Xenopus tropicalis
Source: Gene Ontology annotations
Aspect: biological process
Evidence codes: IBA biological aspect of ancestor

Genes annotated directly (1):
- colec12 (collectin subfamily member 12): involved in, IBA

Further genes annotated to more specific terms (1):
scarb1

GO term: phagocytosis, recognition
The initial step in phagocytosis involving adhesion to bacteria, immune complexes and other particulate matter, or an apoptotic cell and based on recognition of factors such as bacterial cell wall components, opsonins like complement and antibody or protein receptors and lipids like phosphatidyl serine, and leading to intracellular signaling in the phagocytosing cell.
Identifier: GO:0006910
Synonyms: recognition of phagocytosed substance by phagocytic cell
Parent terms: is a cell recognition; part of phagocytosis
Child terms with annotated genes: recognition of apoptotic cell (1)
